Organism: Candidozyma auris
Source: Gene Ontology annotations
Aspect: cellular component
Evidence codes: IEA electronic annotation

Genes annotated directly: part of, IEA (4):
B9J08_002573, B9J08_002518, B9J08_005157, B9J08_004670

GO term: TTT Hsp90 cochaperone complex
A Hsp90 cochaperone complex acting as an adapter between Hps90 and its substrates, members of the PIKK kinase family.
Identifier: GO:0110078
Synonyms: Tel2-Tti1-Tti2; TELO2-TTI1-TTI2; Triple T complex; TTT complex
Parent terms: is a protein-containing complex
